Organism: Homo sapiens
Source: GenCC gene-disease validity submissions

Genes (1):
- TP63 (tumor protein p63): definitive (autosomal dominant, G2P) PMID:3366140 PMID:10839977; definitive (autosomal dominant, G2P) PMID:12939657

Disease: Rapp-Hodgkin syndrome
Identifier: MONDO:0007508
